Organism: Candida parapsilosis CDC317
Source: Gene Ontology annotations
Aspect: cellular component
Evidence codes: IEA electronic annotation

Genes annotated directly (3):
- MCD1 (kleisin alpha): located in, IEA
- RRP6 (exosome nuclease subunit): located in, IEA
- HDA1 (histone deacetylase): located in, IEA

GO term: heterochromatin island
A region of facultative heterochromatin formed dynamically at specific loci in response to environmental signals, independently of RNAi.
Identifier: GO:1990342
Parent terms: is a heterochromatin
